Alle alle: curated Gene Ontology annotations
Source: UniProt-GOA
Evidence codes: ISS sequence or structural similarity

mitochondrial inner membrane (cellular component, GO:0005743)
- MT-CYB (Cytochrome b): located in, ISS
